Set: DSG1-AS1
Species: Homo sapiens
Database: Enrichr library lncHUB lncRNA Co-Expression
Set type: genes whose expression correlates most with the named gene across public RNA-seq samples
Resource: https://amp.pharm.mssm.edu/lnchub/

Genes (100):
- ALOXE3 (arachidonate epidermal lipoxygenase 3)
- SPRR2G (small proline rich protein 2G)
- BPIFC (BPI fold containing family C)
- IPPK (inositol-pentakisphosphate 2-kinase)
- KRT73 (keratin 73)
- RDH12 (retinol dehydrogenase 12)
- KLK9 (kallikrein related peptidase 9)
- DSC3 (desmocollin 3)
- LYPD3 (LY6/PLAUR domain containing 3)
- NOD2 (nucleotide binding oligomerization domain containing 2)
- SBSN (suprabasin)
- ZNF750 (zinc finger protein 750)
- PNLIPRP3 (pancreatic lipase related protein 3)
- SPRR1B (small proline rich protein 1B)
- DSC2 (desmocollin 2)
- SPRR5 (small proline rich protein 5)
- LTB4R2 (leukotriene B4 receptor 2)
- PKP3 (plakophilin 3)
- SPRR2B (small proline rich protein 2B)
- PNPLA1 (patatin like domain 1, omega-hydroxyceramide transacylase)
- PGLYRP3 (peptidoglycan recognition protein 3)
- GJB6 (gap junction protein beta 6)
- DSG3 (desmoglein 3)
- DEFB103B (defensin beta 103B)
- KRT6A (keratin 6A)
- CLCA2 (chloride channel accessory 2)
- PLA2G4E (phospholipase A2 group IVE)
- TRIM29 (tripartite motif containing 29)
- LGALSL (galectin like)
- GSDMC (gasdermin C)
- NIPAL4 (NIPA like domain containing 4)
- KRT74 (keratin 74)
- EPGN (epithelial mitogen)
- SPRR2D (small proline rich protein 2D)
- SLURP1 (secreted LY6/PLAUR domain containing 1)
- SLC10A6 (solute carrier family 10 member 6)
- PERP (p53 apoptosis effector related to PMP22)
- IL38 (interleukin 38)
- SACK1C (scaffolding CK1 anchoring protein C)
- KRTDAP (keratinocyte differentiation associated protein)
- PGLYRP4 (peptidoglycan recognition protein 4)
- DSP (desmoplakin)
- SPRR2E (small proline rich protein 2E)
- RNASE7 (ribonuclease A family member 7)
- KRT6B (keratin 6B)
- DEFB103A (defensin beta 103A)
- BICD2 (BICD cargo adaptor 2)
- DSC1 (desmocollin 1)
- KRT16 (keratin 16)
- RNF222 (ring finger protein 222)
- CNFN (cornifelin)
- SERPINB5 (serpin family B member 5)
- CLDN17 (claudin 17)
- GJB2 (gap junction protein beta 2)
- TMEM154 (transmembrane protein 154)
- CSTA (cystatin A)
- TUBA4A (tubulin alpha 4a)
- LCE3B (late cornified envelope 3B)
- SULT2B1 (sulfotransferase family 2B member 1)
- DENND2C (DENN domain containing 2C)
- PSORS1C1 (psoriasis susceptibility 1 candidate 1)
- LCE3A (late cornified envelope 3A)
- SPRR1A (small proline rich protein 1A)
- LCE3D (late cornified envelope 3D)
- KRT79 (keratin 79)
- CDSN (corneodesmosin)
- PLD2 (phospholipase D2)
- KRT72 (keratin 72)
- KRT3 (keratin 3)
- DSG1 (desmoglein 1)
- KRT14 (keratin 14)
- ACER1 (alkaline ceramidase 1)
- TGM1 (transglutaminase 1)
- KRT6C (keratin 6C)
- IVL (involucrin)
- LCE3E (late cornified envelope 3E)
- ALOX12B (arachidonate 12-lipoxygenase, 12R type)
- SDR9C7 (short chain dehydrogenase/reductase family 9C member 7)
- ZNF185 (zinc finger protein 185 with LIM domain)
- SACK1B (scaffolding CK1 anchoring protein B)
- GSDMA (gasdermin A)
- TRPV3 (transient receptor potential cation channel subfamily V member 3)
- SACK1G (scaffolding CK1 anchoring protein G)
- CERS3 (ceramide synthase 3)
- LYPD5 (LY6/PLAUR domain containing 5)
- IL36RN (interleukin 36 receptor antagonist)
- PKP1 (plakophilin 1)
- IFFO2 (intermediate filament family orphan 2)
- KRT76 (keratin 76)
- ASPRV1 (aspartic peptidase retroviral like 1)
- FAM25A (family with sequence similarity 25 member A)
- SPRR2A (small proline rich protein 2A)
- THEM5 (thioesterase superfamily member 5)
- KPRP (keratinocyte proline rich protein)
- PLA2G3 (phospholipase A2 group III)
- KRT75 (keratin 75)
- LIPK (lipase family member K)
- RAET1E (retinoic acid early transcript 1E)
- NEU2 (neuraminidase 2)
- LIPN (lipase family member N)
